positive regulation of dendritic cell antigen processing and presentation
Homo sapiens, Gene Ontology annotations

Any process that activates or increases the frequency, rate, or extent of dendritic cell antigen processing and presentation.

Identifier: GO:0002606
Synonyms: up regulation of dendritic cell antigen processing and presentation; up-regulation of dendritic cell antigen processing and presentation; upregulation of dendritic cell antigen processing and presentation
Parent terms: is a positive regulation of antigen processing and presentation; is a regulation of dendritic cell antigen processing and presentation
Regulates: positively regulates dendritic cell antigen processing and presentation
Aspect: biological process
Evidence codes: IEA electronic annotation; ISS sequence or structural similarity

Genes annotated directly (3):
- CD74 (CD74 molecule): involved in, IEA
- CCR7 (C-C motif chemokine receptor 7): involved in, ISS; IEA
- NOD1 (nucleotide binding oligomerization domain containing 1): involved in, ISS; IEA

Genes annotated directly: involved in, ISS (4):
CCL19 CCL21 NOD2 SLC11A1
